# M2 macrophage, White adipose tissue

Organism: Mus musculus
Source: CellMarker 2.0
Tissue: White adipose tissue
Condition: normal

Marker genes (1):
- Mrc1 (mannose receptor, C type 1): reported as CD206; experiment (PMID 27892502, 32615086)

Cell Ontology: CL:0000890
Papers: Mitochondrial fat oxidation is essential for lipid-induced inflammation in skeletal muscle in mice. Scientific reports 2016 (PMID 27892502) | CD81 Controls Beige Fat Progenitor Cell Growth and Energy Balance via FAK Signaling. Cell 2020 (PMID 32615086)
